Gene set: Chronic Infantile Neurological Cutaneous Articular syndrome
Species: Homo sapiens
Database: Enrichr library Rare Diseases AutoRIF ARCHS4 Predictions
Set type: genes associated with a disease
Resource: https://amp.pharm.mssm.edu/geneshot/

Genes (200):
RNF149, LILRB3, TLR1, GPSM3, TRAF1, TNFRSF1B, GPR84, BCL3, HCK, NINJ1, SIGLEC9, ACSL1, ITGAM, UNC93B1, NAMPT, SECTM1, ARAP1, RNF19B, FCER1G, ADGRE2, CD53, IL10, LCP2, MAN2B1, ARHGAP30,
TLR2, CD14, VAV1, SIRPB2, LRRC25, SLAMF7, ADORA2A, NPL, PLBD1, SLC2A6, PILRA, PLEKHO2, PFKFB3, TNFAIP2, ARHGAP27, LILRA6, OSCAR, SOCS3, LILRA5, PARP14, FMNL1, RHOG, LSP1, IL1B, ADGRE5,
APOBR, GLIPR2, TREM1, THEMIS2, PLAUR, RASSF5, FCGRT, EMILIN2, IRF5, PIK3AP1, FCGR2C, IL6R, PTPRE, SLC15A3, PTAFR, HELZ2, LITAF, NCF1, CD4, NCF2, SMAP2, NCF4, APOL6, FCN1, AP5B1,
PPP1R18, DDX60L, NLRC4, ELF4, EFHD2, SPI1, MYO1F, P2RY13, CD68, GPR132, FGL2, NCF1B, CHST15, DPEP2, AMPD3, IFNGR2, LILRB4, TLR4, EHD1, TLR8, HLA-B, CPPED1, RASGRP4, CYTH4, CTSZ,
CFP, SIRPB1, LAPTM5, VASP, LILRB2, HK3, TYMP, CCR5, SIGLEC14, CD300LB, ADAM8, ICAM1, CASP5, FPR2, OASL, CEBPB, FPR1, CSF2RB, CYBB, SQOR, CCR1, ARRB2, NFAM1, FGR, AOAH,
NFKB1, IL17RA, SBNO2, CTSS, LGALS9, APOBEC3A, CD86, TAP1, SLC11A1, FGD2, MPEG1, ZC3H12A, STX11, FFAR3, CCRL2, SIGLEC5, CLEC4E, PRKCD, C5AR1, NFKB2, CLEC12A, MX2, EVI2B, TOM1, GBP2,
LYN, ADGRE1, DHX58, ITGAX, HCAR2, SIRPA, NOD2, CD274, ADA2, WAS, HRH2, SIGLEC1, TNFAIP8, PIK3R5, GLT1D1, LCP1, LILRB1, CASP4, IFI30, NADK, NCF1C, VSIR, TCIRG1, KMO, IL27,
MMP19, IRF1, CSF1R, TBXAS1, SOD2, CLEC7A, IGSF6, LILRA1, CD300E, ACOD1, TNIP1, TRIM25, IRAK2, SLC43A2, TYROBP, HCLS1, ALOX5, PLCB2, HLA-E, IL10RA, LILRA2, GMIP, MYD88, AQP9, LACTB
